Gene list: GOMF_COBALAMIN_BINDING
Species: Mus musculus
Database: MSigDB 2026.2.Mm, GO molecular function
Description: cobalamin binding
Exact source: GO:0031419

Members (6):
Cblif, Cd320, Mmab, Mmut, Mtr, Tcn2
